# L-methionine metabolic process

Organism: Mus musculus
Source: Gene Ontology annotations
Aspect: biological process
Evidence codes: IEA electronic annotation; IMP mutant phenotype; ISO sequence orthology

The chemical reactions and pathways involving L-methionine (2-amino-4-(methylthio)butanoic acid), a sulfur-containing, essential amino acid found in peptide linkage in proteins.

Genes annotated directly (3):
- Gnmt (glycine N-methyltransferase): acts upstream of or within, IMP (occurs in liver) PMID:17937387
- Mthfr (methylenetetrahydrofolate reductase): involved in, IEA; ISO
- Mtr (5-methyltetrahydrofolate-homocysteine methyltransferase): involved in, ISO

Further genes annotated to more specific terms (14):
Adi1, Ahcy, Ahcyl1, Ahcyl2, Apip, Bhmt, Bhmt2, Enoph1, Mat1a, Mri1, Mtap, Mthfd1, Mtrr, Nit2

Identifier: GO:0006555
Synonyms: methionine metabolism
Parent terms: is a sulfur amino acid metabolic process; is a proteinogenic amino acid metabolic process
Child terms with annotated genes: L-methionine catabolic process (1); L-methionine cycle (10); L-methionine biosynthetic process (7)
